microRNA set: VPREB3
Species: Homo sapiens
Database: miEAA, miRTarBase mature

microRNAs (1):
hsa-miR-335-5p
